PC(18:0/22:5(4Z,7Z,10Z,13Z,16Z))
Homo sapiens, Harmonizome dataset HMDB Metabolites of Enzymes

Link: http://www.hmdb.ca/metabolites/HMDB08055
Set type: metabolite
Association: protein-metabolite associations by manual literature curation
Measurement: association by literature curation

Genes (77):
ATP8B1, PLA2G12B, PITPNM1, PCYT1B, ATP10D, LYPLA2, ATP8A2, PTDSS1, PLA2G4B, ABCB4, ARFGAP1, BDH1, PITPNM3, PLA2G2D, MOGAT2, PLA2G12A, PLA2G4A, PLA2G15, LYPLA1, SGMS2, ATP10A, PLA2G6, SCGB1A1, PNPLA6, PITPNM2,
PLA2G2A, ATP8B2, PLA2G4E, CEPT1, PLB1, PCYT1A, CLC, PLD1, PLSCR5, PLA2G2E, PLSCR2, LRAT, PITPNA, LPCAT2, PLD6, PLD2, PLA2G4F, PCTP, ATP11B, PEMT, PLA2G3, PLA2G10, ATP10B, PLCD3, ATP8B3,
PLA2G1B, APOA5, CHKA, SGMS1, PLSCR4, PLSCR3, PLA2G4C, LPCAT3, PLTP, PLSCR1, ATP8B4, LPCAT1, LCAT, CHPT1, PEBP4, PLA2G2C, PITPNB, PEBP1, PLA2G4D, ATP11A, PLA2G5, ATP9A, PLD3, PLD4, PLA2G2F,
ATP8A1, ATP11C
